Organism: Danio rerio
Source: Gene Ontology annotations
Aspect: biological process
Evidence codes: IBA biological aspect of ancestor; IDA direct assay; IEA electronic annotation

Genes annotated directly (5):
- ccdc47 (coiled-coil domain containing 47): involved in, IEA
- clcc1 (chloride channel CLIC like 1): involved in, IBA
- herpud1 (homocysteine inducible ER protein with ubiquitin like domain 1): involved in, IBA
- selenok (selenoprotein K): involved in, IBA
- tmco1 (transmembrane and coiled-coil domains 1): involved in, IDA PMID:27212239; IEA; IBA

GO term: endoplasmic reticulum calcium ion homeostasis
Any process involved in the maintenance of an internal steady state of calcium ions within the endoplasmic reticulum of a cell or between the endoplasmic reticulum and its surroundings.
Identifier: GO:0032469
Synonyms: calcium ion homeostasis in endoplasmic reticulum; calcium ion homeostasis in ER; endoplasmic reticulum calcium ion concentration regulation; ER calcium ion concentration regulation; ER calcium ion homeostasis; regulation of calcium ion concentration in endoplasmic reticulum
Parent terms: is a intracellular calcium ion homeostasis
